# anterior pro-rhombomere floor plate

Organism: Mus musculus
Source: Alliance of Genome Resources curated wild-type expression
Aspect: anatomical structure

Genes expressed here (2):
- Lefty1 (left right determination factor 1): (TS12, RNA in situ) PMID:11311163
- Fgf8 (fibroblast growth factor 8): (TS13, RNA in situ) PMID:7768185; (TS12, RNA in situ) PMID:7768185

Identifier: EMAPA:16150
Parent terms: part of anterior pro-rhombomere
